Organism: Homo sapiens
Source: Orphanet rare diseases and associated genes

Associated genes (1):
- FDFT1 (farnesyl-diphosphate farnesyltransferase 1): disease-causing germline mutation(s), PMID:29909962

Disease: Squalene synthase deficiency
Identifier: ORPHA:730300
Parent terms: is a Sterol biosynthesis disorder
